Organism: Mus musculus
Source: MSigDB 2026.2.Mm, GO biological process

Members (11):
- Oprl1 (opioid receptor-like 1)
- Calm3 (calmodulin 3)
- Calm1 (calmodulin 1)
- Gpr35 (G protein-coupled receptor 35)
- Cbarp (calcium channel, voltage-dependent, beta subunit associated regulatory protein)
- Cacnb3 (calcium channel, voltage-dependent, beta 3 subunit)
- Cacna1f (calcium channel, voltage-dependent, alpha 1F subunit)
- Map3k7 (mitogen-activated protein kinase kinase kinase 7)
- Dysf (dysferlin)
- Fmr1 (fragile X messenger ribonucleoprotein 1)
- Cabp1 (calcium binding protein 1)

Set: GOBP_NEGATIVE_REGULATION_OF_VOLTAGE_GATED_CALCIUM_CHANNEL_ACTIVITY
negative regulation of voltage-gated calcium channel activity
Exact source: GO:1901386
